Organism: Gallus gallus
Source: Gene Ontology annotations
Aspect: molecular function
Evidence codes: IBA biological aspect of ancestor

Genes annotated directly: enables, IBA (5):
- GUCY2D (guanylate cyclase 2D, retinal)
- A0A8V0Z941
- GUCY2C (guanylate cyclase 2C)
- LOC431640
- LOC107055115

Further genes annotated to more specific terms (107):
- A0A8V0ZS15
- ADCYAP1R1
- AGTR1
- AGTR2
- AVPR1A
- AVPR1B
- AVPR2C
- BDKRB1
- BRS3
- CALCR
- CALCRL
- CCKAR
- CCKBR
- CRHR1
- CRHR2
- CYSLTR1
- CYSLTR2
- EDNRA
- EDNRB
- EDNRB2
- F2RL1
- F2RL2
- F2RL3
- FSHR
- GAL (galanin and GMAP prepropeptide)
- GALR1
- GALR1L
- GALR2
- GALR3
- GCGR
- GHRHR
- GIPR
- GPR139
- GPR143
- GPR171
- GPR37
- GPR37L1
- GPR83
- GPR83L
- GPRC6A
- GRPR
- HCRTR2
- HTR7
- INPP5K (inositol polyphosphate-5-phosphatase K)
- LGR6
- LHCGR
- LOC100859173
- LOC101747873 (urotensin-2 receptor-like)
- LOC121106457 (P2Y purinoceptor 1-like)
- LOC416197
- LOC427799 (urotensin-2 receptor-like)
- LOC428277
- LOC771308
- LOC772096 (glucagon receptor-like)
- MC1R
- MC2R
- MC3R
- MC4R
- MC5R
- MCHR2
- NMBR
- NMUR1
- NMUR2
- NPBWR1
- NPBWR2
- NPFFR1
- NPFFR2
- NPR2
- NPR3
- NPSR1
- NPY1R
- NPY2R
- NPY4R2
- NPY5R
- NPY6R
- NPY7R
- NTSR1
- OGFR
- OGFRL1
- OPRD1
- OPRK1
- OPRL1
- OPRM1
- OXTR
- P2RY8
- PRLHR
- PRLHR2
- PRLHRL
- PROKR1
- RAMP3
- RXFP1
- RXFP2
- S1PR2
- SCTR
- SSTR1
- SSTR2
- SSTR3
- SSTR4
- SSTR5
- TACR1
- TACR2
- TACR3
- TSHR
- UTS2R
- UTS2RL1
- VIPR1
- VIPR2

GO term: peptide receptor activity
Combining with an extracellular or intracellular peptide to initiate a change in cell activity.
Identifier: GO:0001653
Parent terms: is a signaling receptor activity
Child terms with annotated genes: G protein-coupled peptide receptor activity (103); natriuretic peptide receptor activity (2); opioid growth factor receptor activity (2)
